Relations of Homo sapiens TMC5 in MSigDB transcription factor motif sets, through Pathway Commons

TMC5 has its expression controlled by ZEB1.